Relations of Homo sapiens MSX2 in MSigDB transcription factor motif sets, through Pathway Commons

MSX2 has its expression controlled by ATF2; ATF4; CREB1; CRX; FOXO4; GATA1; HNF1A; LHX3; MECOM; NR1H4; PAX4; STAT5A; TEAD1; VSX1; ZHX2.